microRNA set: GO0050905 neuromuscular process
Species: Homo sapiens
Database: miEAA, miRWalk GO mature

microRNAs (16):
hsa-let-7b-5p, hsa-miR-103a-3p, hsa-miR-10a-5p, hsa-miR-10b-5p, hsa-miR-1226-3p, hsa-miR-181a-5p, hsa-miR-193b-3p, hsa-miR-210-3p, hsa-miR-22-3p, hsa-miR-221-3p, hsa-miR-25-3p, hsa-miR-32-5p, hsa-miR-339-5p, hsa-miR-375-3p, hsa-miR-877-5p, hsa-miR-92a-3p
